Organism: Homo sapiens
Source: ChEA3 tissue library, lymphatic
Content: genes co-expressed with the factor in samples of this tissue

Co-expressed genes (300):
CEP83, ZNF654, KLF12, DCAF1, KLHL28, RAPGEF6, PHOSPHO2, EMBP1, CBLB, TADA1, RCBTB2, TBC1D31, PIGM, ARHGAP15, CEP43, AQR, FAM217B, TRGV9, HELZ, TPP2, BBS9, STK26, LATS1, CSTF1, TMEM106B,
DYM, TUBGCP4, RBM41, ZNF615, SLC25A40, IPCEF1, NEMP2, TRPM7, CBLL1, RNF168, TXK, FYTTD1, TSPYL4, CDC73, FAM169A, RP11-705C15.2, MSANTD4, IFNL1, SLC10A7, KLRB1, TES, SH2D1B, PTGDR, MAT2B, MLLT3,
DCUN1D1, GIT2, TEFM, RIMOC1, IL2RG, SCAPER, AHI1, EYA3, MPZL3, RP11-217O12.1, METTL4, FBXO38, RTKN2, KIT, FAM120B, VTA1, JMY, ARL14EP, SLC4A10, SENP7, SEPSECS, PSMD10, FBXO42, CRACR2A, BROX,
STAP1, ETNK1, UBR2, EXOC2, MTCYBP3, TDP1, ELP1, SCYL3, EMSY, ARHGEF6, MTMR8, DUSP11, PRAM1, ZBTB16, LEKR1, LDHAL6CP, DPH6, RAB8B, SMYD3, ZNF81, CEP19, BTBD7P1, ZNF121, PRH1, ZKSCAN8,
CNOT9, ABHD13, KRABD2, LIN52, YWHAZ, FSD1L, TRGC1, RP11-295B17.6, MTM1, ING3, PTPN4, THAP5, TRGV7, RARG, AP000350.10, ATAD2B, CD47, RIOX2, CDC42, PTPN22, BIVM, ARID4B, PHIP, SLF1, RP11-266L9.4,
STYX, SENP1, PHF20, BCAS2P2, RAB11FIP1, BMAL1, EEF1A1P3, ZNF134, RP11-254B13.4, TRIM21, BORCS5, MIS18BP1, WBP1LP1, AC006033.22, RP11-526D8.11, CAPN12, ZNF597, PCIF1, EFCAB8, ARL6IP5, TMIGD2, ARNT, ZMYM5, RP11-288E14.2, SF3A3P2,
ARPP19, GPR174, ATF7IP2, ZFP36L1, TYW1, TSPAN32, GPR68, INPP4B, CDKN2AIP, KB-1396H2.2, RNFT1, MARVELD2, AC000367.1, BIN2, CD96, TTLL10, COMMD10, PEX3, KLRF2, RP11-694O4.1, C11orf65, EEF1A1P14, ZBED6, RBPJ, TRDC,
FLT3LG, GIMAP2, RPS26P21, ZNF227, FAM185A, ARHGAP9, TTC33, MAST4, TNFSF11, SLFN12L, BCLAF1, FRS2, SLA, METAP1, TRAPPC11, NCOA2, BTBD9, SELPLG, VCPIP1, KIAA0825, RP5-1009N12.1, AC013264.1, ZSCAN26, AC107983.4, LRTM1,
MYOG, HSPA4, TEX30, NCALD, CD200R1, SHPRH, DAZAP2, STK38, MSH3, IFITM1, RAP1GDS1, RUNX2, PIK3R4, HDAC8, RTP4, SCYL2, OR7M1P, RP4-742C19.12, SBNO1, RP11-43D4.2, SPICE1, RP11-24B13.2, STN1, PRMT2, SPDYE21,
SENP5, MARCHF6, PMS1, LDAH, TAF1B, GLMN, COL4A4, TSNAX, GREM1, VPS36, ATP5F1EP2, UMAD1, LIF, ECD, METTL18, AFG2A, HMGN1P14, TTLL5, MTND2P8, IL23R, USP37, CALHM2, PIGF, LYPD4, SCML4,
SNAP29, RP3-497J21.1, IL18RAP, PDE6G, LST1, ARMC8, METTL25, COG2, IL27RA, CCDC7, TEC, RPA1, PIK3CD, USP8, RP11-452D12.1, CPSF2, TRIM13, SUPT20H, SLC35D1, SPN, STXBP3, RAB37, S100A4, ZNF225, NCOA7,
MTND5P2, RP11-5N19.3, MARS2, TIAM1, TOR1AIP1, KRT86, PRRG3, TDRKH, PTPN7, PPP1R9A, GALC, C4orf46, AC092881.1, AK3P5, UEVLD, PIP4K2C, WDFY2, PIGC, ZNG1E, AC006509.7, ANKRD49, LRP12, MEI1, RCHY1, HEATR5B

Transcription factor: MYNN (myoneurin)
